Organism: Homo sapiens
Source: Harmonizome dataset DisGeNET Gene-Phenotype Associations
Set type: phenotype
Association: gene-phenotype associations curated from genetic association studies
Measurement: genetic association by data aggregation from genome-wide association and other genetic association studies

Genes (10):
SLC6A4 ENPEP WASF2 TFPI2 ADAMTS2 APEX1 TEAD1 MTA2 SERPINE2 COMT

Set: Narcissism
Link: https://www.disgenet.org/browser/0/1/0/C0027401
